transient neonatal diabetes mellitus 1
Danio rerio, Alliance of Genome Resources disease annotations

A transient neonatal diabetes mellitus that has material basis in overexpression of the paternal allele of the imprinted locus at chromosome 6q24, which contains only 2 expressed genes, PLAGL1 and HYMAI.

Identifier: DOID:0061173
Synonyms: 6q24-related diabetes mellitus; 6q24-related transient neonatal diabetes mellitus; 6q24-Tndm; TNDM1; TNDM type 1
Parent terms: is a transient neonatal diabetes mellitus
Evidence codes: IEA electronic annotation

Associated genes (8):
- gb:ai877918 (expressed sequence AI877918): implicated via orthology, IEA based on ZFP57 (Hsa)
- im:7160358 (im:7160358): implicated via orthology, IEA based on ZFP57 (Hsa)
- si:ch211-222k6.2 (si:ch211-222k6.2): implicated via orthology, IEA based on ZFP57 (Hsa)
- si:ch73-299h12.1 (si:ch73-299h12.1): implicated via orthology, IEA based on ZFP57 (Hsa)
- si:dkey-1b17.5 (si:dkey-1b17.5): implicated via orthology, IEA based on ZFP57 (Hsa)
- si:dkey-1b17.8 (si:dkey-1b17.8): implicated via orthology, IEA based on ZFP57 (Hsa)
- znf1015 (zinc finger protein 1015): implicated via orthology, IEA based on ZFP57 (Hsa)
- znf1171 (zinc finger protein 1171): implicated via orthology, IEA based on ZFP57 (Hsa)
